Organism: Homo sapiens
Source: MSigDB 2026.2.Hs, Human Phenotype Ontology

Members (113):
- RMND1 (required for meiotic nuclear division 1 homolog)
- CHASERR (CHD2 adjacent suppressive regulatory RNA)
- SMPD4 (sphingomyelin phosphodiesterase 4)
- SLC1A4 (solute carrier family 1 member 4)
- CYB5R3 (cytochrome b5 reductase 3)
- QARS1 (glutaminyl-tRNA synthetase 1)
- PGAP3 (post-GPI attachment to proteins phospholipase 3)
- GAN (gigaxonin)
- ACBD5 (acyl-CoA binding domain containing 5)
- WSB2 (WD repeat and SOCS box containing 2)
- CLDN11 (claudin 11)
- BCAP31 (B cell receptor associated protein 31)
- RARS1 (arginyl-tRNA synthetase 1)
- AFG2A (AAA ATPase AFG2A)
- ALS2 (alsin Rho guanine nucleotide exchange factor ALS2)
- SOX10 (SRY-box transcription factor 10)
- EIF2B1 (eukaryotic translation initiation factor 2B subunit alpha)
- TIAM1 (TIAM Rac1 associated GEF 1)
- SPG11 (SPG11 vesicle trafficking associated, spatacsin)
- SPTAN1 (spectrin alpha, non-erythrocytic 1)
- PIGA (phosphatidylinositol glycan anchor biosynthesis class A)
- PIGV (phosphatidylinositol glycan anchor biosynthesis class V)
- GRM7 (glutamate metabotropic receptor 7)
- DARS1 (aspartyl-tRNA synthetase 1)
- NKX6-2 (NK6 homeobox 2)
- PLP1 (proteolipid protein 1)
- PTPMT1 (protein tyrosine phosphatase mitochondrial 1)
- FH (fumarate hydratase)
- ERLIN1 (ER lipid raft associated 1)
- PEX13 (peroxisomal biogenesis factor 13)
- PYCR2 (pyrroline-5-carboxylate reductase 2)
- INTU (inturned planar cell polarity protein)
- STAMBP (STAM binding protein)
- IFT56 (intraflagellar transport 56)
- GJC2 (gap junction protein gamma 2)
- PIGL (phosphatidylinositol glycan anchor biosynthesis class L)
- ADSL (adenylosuccinate lyase)
- AHCY (adenosylhomocysteinase)
- ELOVL1 (ELOVL fatty acid elongase 1)
- SNIP1 (Smad nuclear interacting protein 1)
- TRAPPC11 (trafficking protein particle complex subunit 11)
- GNE (glucosamine (UDP-N-acetyl)-2-epimerase/N-acetylmannosamine kinase)
- VPS11 (VPS11 core subunit of CORVET and HOPS complexes)
- ATP13A2 (ATPase cation transporting 13A2)
- YIF1B (Yip1 interacting factor homolog B, membrane trafficking protein)
- EPRS1 (glutamyl-prolyl-tRNA synthetase 1)
- POLR1A (RNA polymerase I subunit A)
- WDR26 (WD repeat domain 26)
- TARDBP (TAR DNA binding protein)
- GABRA2 (gamma-aminobutyric acid type A receptor subunit alpha2)
- POLR3B (RNA polymerase III subunit B)
- PRKDC (protein kinase, DNA-activated, catalytic subunit)
- MED27 (mediator complex subunit 27)
- RNU2-2 (RNA, U2 small nuclear 2)
- SPTLC2 (serine palmitoyltransferase long chain base subunit 2)
- AARS1 (alanyl-tRNA synthetase 1)
- DPAGT1 (dolichyl-phosphate N-acetylglucosaminephosphotransferase 1)
- GABRA5 (gamma-aminobutyric acid type A receptor subunit alpha5)
- HEXB (hexosaminidase subunit beta)
- PHGDH (phosphoglycerate dehydrogenase)
- RNF220 (ring finger protein 220)
- PIGY (phosphatidylinositol glycan anchor biosynthesis class Y)
- TMTC3 (transmembrane O-mannosyltransferase targeting cadherins 3)
- SIGMAR1 (sigma receptor chaperone 1)
- TRMT2B (tRNA methyltransferase 2B)
- NMNAT1 (nicotinamide nucleotide adenylyltransferase 1)
- EXOSC5 (exosome component 5)
- PGAP2 (post-GPI attachment to proteins 2)
- GTPBP2 (GTP binding protein 2)
- FUS (FUS DNA/RNA binding protein)
- FBXL4 (F-box and leucine rich repeat protein 4)
- C2CD3 (C2 domain containing 3 centriole elongation regulator)
- GLUL (glutamate-ammonia ligase)
- PI4KA (phosphatidylinositol 4-kinase alpha)
- DDOST (dolichyl-diphosphooligosaccharide--protein glycosyltransferase non-catalytic subunit)
- GTPBP1 (GTP binding protein 1)
- GDAP1 (ganglioside induced differentiation associated protein 1)
- FUCA1 (alpha-L-fucosidase 1)
- SLC25A12 (solute carrier family 25 member 12)
- NOP10 (NOP10 ribonucleoprotein)
- UBQLN2 (ubiquilin 2)
- CNTNAP1 (contactin associated protein 1)
- POLR1C (RNA polymerase I and III subunit C)
- MTHFS (methenyltetrahydrofolate synthetase)
- SLC33A1 (solute carrier family 33 member 1)
- PPFIA3 (PPFI scaffold protein A3)
- LEMD2 (LEM domain nuclear envelope protein 2)
- DYRK1A (dual specificity tyrosine phosphorylation regulated kinase 1A)
- BORCS8 (BLOC-1 related complex subunit 8)
- PIGO (phosphatidylinositol glycan anchor biosynthesis class O)
- ATP6V1A (ATPase H+ transporting V1 subunit A)
- PIGW (phosphatidylinositol glycan anchor biosynthesis class W)
- CYB5A (cytochrome b5 type A)
- C2orf69 (chromosome 2 open reading frame 69)
- CCT3 (chaperonin containing TCP1 subunit 3)
- CHKA (choline kinase alpha)
- LGI1 (leucine rich glioma inactivated 1)
- SORD (sorbitol dehydrogenase)
- SYNE1 (spectrin repeat containing nuclear envelope protein 1)
- TBCD (tubulin folding cofactor D)
- HYCC1 (hyccin PI4KA lipid kinase complex subunit 1)
- AHDC1 (AT-hook DNA binding motif containing 1)
- EXOC2 (exocyst complex component 2)
- STXBP1 (syntaxin binding protein 1)
- PARS2 (prolyl-tRNA synthetase 2, mitochondrial)
- POLR3A (RNA polymerase III subunit A)
- GRIK2 (glutamate ionotropic receptor kainate type subunit 2)
- ALG2 (ALG2 alpha-1,3/1,6-mannosyltransferase)
- TUBB4A (tubulin beta 4A class IVa)
- NARS2 (asparaginyl-tRNA synthetase 2, mitochondrial)
- SPTLC1 (serine palmitoyltransferase long chain base subunit 1)
- PURA (purine rich element binding protein A)
- DALRD3 (DALR anticodon binding domain containing 3)

Gene set: HP_CNS_HYPOMYELINATION
CNS hypomyelination. Reduced amount of myelin in the central nervous system resulting from defective myelinogenesis. [https://orcid.org/0000-0002-0736-9199]
Exact source: HP:0003429
